# Rpd3L complex

Organism: Saccharomyces cerevisiae S288C
Source: Gene Ontology annotations
Aspect: cellular component
Evidence codes: HDA high-throughput direct assay; IBA biological aspect of ancestor; IDA direct assay; IEA electronic annotation; NAS non-traceable author statement

A histone deacetylase complex which deacetylates histones preferentially in promoter regions. Composed of a two copies of catalytic histone deacetylase subunit (S. pombe Clr6/ S. cerevisiae Rpd3p), an Sds-3 family protein (S. pombe /S. cerevisiae Sds3(p) ), two copies of SIN3 family co-repressor (S. pombe Pst1/ S. cerevisiae Sin3p, a WD repeat protein/ histone chaperone (S. pombe Prw1/ S. cerevisiae Ume1p), and a zf- PHD finger ( S. pombe Png2/ S. cerevisiae Pho23p), plus 4 additional subunits, and associated factors.

Genes annotated directly (12):
- ASH1 (DNA-binding transcription repressor ASH1): part of, IDA PMID:16286007; IDA PMID:16314178; HDA PMID:19040720
- CTI6 (Cti6p): part of, IDA PMID:16286007; IDA PMID:16286008; IDA PMID:16314178; HDA PMID:19040720; 2 more
- DEP1 (Rpd3L histone deacetylase complex subunit DEP1): part of, IDA PMID:16286007; IDA PMID:16286008; IDA PMID:16314178; HDA PMID:19040720; 1 more
- PHO23 (Pho23p): part of, IDA PMID:16286007; IDA PMID:16286008; IDA PMID:16314178; HDA PMID:19040720; 2 more
- RPD3 (histone deacetylase RPD3): part of, IDA PMID:16286007; IDA PMID:16286008; IDA PMID:16314178; HDA PMID:19040720; 2 more
- RXT2 (Rxt2p): part of, IDA PMID:16286007; IDA PMID:16286008; IDA PMID:16314178; HDA PMID:19040720; 2 more
- RXT3 (Rxt3p): part of, IDA PMID:16286007; IDA PMID:16314178; HDA PMID:19040720; NAS PMID:37244892
- SAP30 (Sap30p): part of, IDA PMID:16286007; IDA PMID:16286008; IDA PMID:16314178; HDA PMID:19040720; 1 more
- SDS3 (Sds3p): part of, IDA PMID:16286007; IDA PMID:16286008; IDA PMID:16314178; HDA PMID:19040720; 1 more
- SIN3 (transcriptional regulator SIN3): part of, IDA PMID:16286007; IDA PMID:16286008; IDA PMID:16314178; HDA PMID:19040720; 2 more
- UME1 (Ume1p): part of, IDA PMID:16286007; IDA PMID:16286008; IDA PMID:16314178; HDA PMID:19040720; 2 more
- UME6 (DNA-binding transcriptional regulator UME6): part of, IDA PMID:16286007; IDA PMID:16314178; HDA PMID:19040720

Genes annotated directly: part of, IBA (4):
- HAT2 (Hat2p)
- MSI1 (Msi1p)
- WTM1 (transcriptional modulator)
- WTM2 (transcriptional modulator)

Identifier: GO:0033698
Synonyms: Clr6 histone deacetylase complex I/I'; Clr6L complex; Rpd3C(L); Sin3L complex
Parent terms: is a Sin3-type complex
